Short Incisors MP:0004830
Mus musculus, Enrichr library MGI Mammalian Phenotype Level 4 2024

Set type: genes associated with a phenotype
Resource: http://www.informatics.jax.org/

Genes (9):
- Eda (ectodysplasin-A)
- Ostm1 (osteopetrosis associated transmembrane protein 1)
- Nectin1 (nectin cell adhesion molecule 1)
- Fgf10 (fibroblast growth factor 10)
- Lrp6 (low density lipoprotein receptor-related protein 6)
- Itga11 (integrin alpha 11)
- Ctnnb1 (catenin beta 1)
- Amelx (amelogenin, X-linked)
- Mmp14 (matrix metallopeptidase 14 (membrane-inserted))
